Organism: Xenopus tropicalis
Source: Alliance of Genome Resources disease annotations
Evidence codes: IEA electronic annotation

Associated genes (1):
- kdm2b (lysine (K)-specific demethylase 2B): implicated via orthology, IEA based on KDM2B (Hsa)

Disease: neurodevelopmental disorder with congenital cardiac defects and variable renal and ocular abnormalities
A autosomal dominant intellectual developmental disorder characterized by global developmental delay with hypotonia, mildly delayed walking and speech acquisition, impaired intellectual development ranging from learning difficulties to severe cognitive impairment, behavioral abnormalities or autistic features, and congenital heart defects that has material basis in heterozygous mutation in the KDM2B gene on chromosome 12q24.
Identifier: DOID:0070694
Synonyms: NEDCRO
Parent terms: is a autosomal dominant intellectual developmental disorder
